Set: PMC6547541-13059 2019 1713 MOESM2 ESM.xlsx-PageRank DN-Unnamed 44
Species: Homo sapiens
Database: Enrichr library Rummagene signatures
Study: PMC6547541
Set type: gene sets mined from supplementary tables of open-access papers
Resource: https://rummagene.com/

Labelled down (137):
- EBF1 (EBF transcription factor 1)
- EGFR (epidermal growth factor receptor)
- FABP4 (fatty acid binding protein 4)
- FBXW11 (F-box and WD repeat domain containing 11)
- FZD5 (frizzled class receptor 5)
- HAMP (hepcidin antimicrobial peptide)
- HGS (hepatocyte growth factor-regulated tyrosine kinase substrate)
- HIF1A (hypoxia inducible factor 1 subunit alpha)
- HMGA1 (high mobility group AT-hook 1)
- HNRNPUL1 (heterogeneous nuclear ribonucleoprotein U like 1)
- IGF2 (insulin like growth factor 2)
- ILK (integrin linked kinase)
- INO80E (INO80 complex subunit E)
- IRF6 (interferon regulatory factor 6)
- IRF7 (interferon regulatory factor 7)
- ITGA6 (integrin subunit alpha 6)
- JUN (Jun proto-oncogene, AP-1 transcription factor subunit)
- KHSRP (KH-type splicing regulatory protein)
- MACC1 (MET transcriptional regulator MACC1)
- MAML1 (mastermind like transcriptional coactivator 1)
- MAP2K3 (mitogen-activated protein kinase kinase 3)
- MECP2 (methyl-CpG binding protein 2)
- MED1 (mediator complex subunit 1)
- MET (MET proto-oncogene, receptor tyrosine kinase)
- MKKS (MKKS centrosomal shuttling protein)
- MNAT1 (MNAT1 component of CDK activating kinase)
- MNT (MAX network transcriptional repressor)
- MORF4L1 (mortality factor 4 like 1)
- MTA1 (metastasis associated 1)
- MTA2 (metastasis associated 1 family member 2)
- MYBBP1A (MYB binding protein 1a)
- MYBL2 (MYB proto-oncogene like 2)
- NACC1 (nucleus accumbens associated 1)
- NCOA2 (nuclear receptor coactivator 2)
- NFKB2 (nuclear factor kappa B subunit 2)
- NFKBIL1 (NFKB inhibitor like 1)
- NFXL1 (nuclear transcription factor, X-box binding like 1)
- NKX6-1 (NK6 homeobox 1)
- NME1-NME2 (NME1-NME2 readthrough)
- NME2 (NME/NM23 nucleoside diphosphate kinase 2)
- NME2P1 (NME2 pseudogene 1)
- NOS1 (nitric oxide synthase 1)
- NPNT (nephronectin)
- NSD3 (nuclear receptor binding SET domain protein 3)
- OLIG1 (oligodendrocyte transcription factor 1)
- ONECUT1 (one cut homeobox 1)
- PATZ1 (POZ/BTB and AT hook containing zinc finger 1)
- PAWR (pro-apoptotic WT1 regulator)
- PBX1 (PBX homeobox 1)
- PDPK1 (3-phosphoinositide dependent protein kinase 1)
- PDPK2P (3-phosphoinositide dependent protein kinase 2, pseudogene)
- PIM1 (Pim-1 proto-oncogene, serine/threonine kinase)
- PINK1 (PTEN induced kinase 1)
- PIWIL2 (piwi like RNA-mediated gene silencing 2)
- PKIG (cAMP-dependent protein kinase inhibitor gamma)
- PLA2G1B (phospholipase A2 group IB)
- PRKD2 (protein kinase D2)
- PRKDC (protein kinase, DNA-activated, catalytic subunit)
- PROX1 (prospero homeobox 1)
- PTGES2 (prostaglandin E synthase 2)
- PTK2B (protein tyrosine kinase 2 beta)
- PTPA (protein phosphatase 2 phosphatase activator)
- RAF1 (Raf-1 proto-oncogene, serine/threonine kinase)
- RALY (RALY heterogeneous nuclear ribonucleoprotein)
- RB1CC1 (RB1 inducible coiled-coil 1)
- RBM14 (RNA binding motif protein 14)
- RBM14-RBM4 (RBM14-RBM4 readthrough)
- RBM39 (RNA binding motif protein 39)
- RBPJ (recombination signal binding protein for immunoglobulin kappa J region)
- RBX1 (ring-box 1)
- REL (REL proto-oncogene, NF-kB subunit)
- RGS2 (regulator of G protein signaling 2)
- RHOG (ras homolog family member G)
- RLIM (ring finger protein, LIM domain interacting)
- RNF40 (ring finger protein 40)
- RPL7 (ribosomal protein L7)
- RPLP0 (ribosomal protein lateral stalk subunit P0)
- RPLP0P6 (ribosomal protein lateral stalk subunit P0 pseudogene 6)
- RPS2 (ribosomal protein S2)
- RTF1 (RTF1 homolog, Paf1/RNA polymerase II complex component)
- SAFB2 (scaffold attachment factor B2)
- SALL2 (spalt like transcription factor 2)
- SAV1 (salvador family WW domain containing protein 1)
- SCRT2 (scratch family transcriptional repressor 2)
- SCYL1 (SCY1 like pseudokinase 1)
- SFPQ (splicing factor proline and glutamine rich)
- SIRT6 (sirtuin 6)
- SIX3 (SIX homeobox 3)
- SLC9A1 (solute carrier family 9 member A1)
- SMARCA2 (SWI/SNF related BAF chromatin remodeling complex subunit ATPase 2)
- SMARCD3 (SWI/SNF related BAF chromatin remodeling complex subunit D3)
- SMO (smoothened, frizzled class receptor)
- SNRPA (small nuclear ribonucleoprotein polypeptide A)
- SOX8 (SRY-box transcription factor 8)
- SRPK1 (SRSF protein kinase 1)
- STAT1 (signal transducer and activator of transcription 1)
- STK16 (serine/threonine kinase 16)
- SUB1 (SUB1 regulator of transcription)
- TAF15 (TATA-box binding protein associated factor 15)
- TAF6 (TATA-box binding protein associated factor 6)
- TAF8 (TATA-box binding protein associated factor 8)
- TARBP2 (TARBP2 subunit of RISC loading complex)
- TCEA3 (transcription elongation factor A3)
- TCF3 (transcription factor 3)
- TEAD4 (TEA domain transcription factor 4)
- TFAM (transcription factor A, mitochondrial)
- TGIF2 (TGFB induced factor homeobox 2)
- THRAP3 (thyroid hormone receptor associated protein 3)
- TICAM1 (TIR domain containing adaptor molecule 1)
- TIPARP (TCDD inducible poly(ADP-ribose) polymerase)
- TNFRSF1B (TNF receptor superfamily member 1B)
- TNIP2 (TNFAIP3 interacting protein 2)
- TOP1 (DNA topoisomerase I)
- TP53INP1 (tumor protein p53 inducible nuclear protein 1)
- TRADD (TNFRSF1A associated via death domain)
- TRAF7 (TNF receptor associated factor 7)
- TRIM11 (tripartite motif containing 11)
- TRIM24 (tripartite motif containing 24)
- TRIM38 (tripartite motif containing 38)
- TRIM8 (tripartite motif containing 8)
- TSKU (tsukushi, small leucine rich proteoglycan)
- U2AF2 (U2 small nuclear RNA auxiliary factor 2)
- USP16 (ubiquitin specific peptidase 16)
- USP21 (ubiquitin specific peptidase 21)
- VARS2 (valyl-tRNA synthetase 2, mitochondrial)
- WDR5 (WD repeat domain 5)
- WWC1 (WW and C2 domain containing 1)
- XRCC6 (X-ray repair cross complementing 6)
- YAP1 (Yes1 associated transcriptional regulator)
- ZBTB16 (zinc finger and BTB domain containing 16)
- ZFP36 (ZFP36 zinc finger CCCH-type)
- ZNF219 (zinc finger protein 219)
- ZNF513 (zinc finger protein 513)
- ZNF629 (zinc finger protein 629)
- ZNF664 (zinc finger protein 664)
- ZNF704 (zinc finger protein 704)
- ZNF768 (zinc finger protein 768)
